# focal segmental glomerulosclerosis 6

Organism: Saccharomyces cerevisiae S288C
Source: Alliance of Genome Resources disease annotations
Evidence codes: IEA electronic annotation

A focal segmental glomerulosclerosis that has material basis in an autosomal recessive mutation of the MYO1E gene on chromosome 15q22.2.

Associated genes (2):
- MYO3 (myosin 3): implicated via orthology, IEA based on MYO1E (Hsa)
- MYO5 (myosin 5): implicated via orthology, IEA based on MYO1E (Hsa)

Identifier: DOID:0111131
Synonyms: FSGS6; MYO1E-RELATED CONDITION
Parent terms: is a autosomal recessive disease; is a focal segmental glomerulosclerosis
